# Cockayne syndrome

Organism: Homo sapiens
Source: Enrichr library Rare Diseases AutoRIF ARCHS4 Predictions
Set type: genes associated with a disease
Resource: https://amp.pharm.mssm.edu/geneshot/

Genes (200):
ABCE1, AHCY, ALYREF, ANAPC1, ARHGAP11A, ATAD2, ATAD3A, AURKB, BUB1, BUB1B, C1QBP, CAD, CCNA2, CCNB1, CCNF, CCT3, CCT4, CCT5, CCT6A, CCT7, CDC20, CDC25A, CDC45, CDC6, CDCA2,
CDCA5, CENPU, CEP55, CHAF1A, CKAP5, CNOT1, CSE1L, CTPS1, DARS2, DDX21, DEK, DEPDC1, DHX15, DHX37, DHX9, DKC1, DTL, E2F1, ECT2, EIF3A, EIF3B, EIF4G1, EIF5A, ESPL1, ETF1,
EXO1, FANCI, FEN1, FOXM1, G3BP1, GART, GCN1, HASPIN, HDGF, HEATR1, HJURP, HNRNPA2B1, HNRNPAB, HNRNPC, HNRNPF, HNRNPL, HNRNPM, HNRNPU, HSPA9, HSPD1, IARS1, ILF3, IMPDH2, INCENP, IPO4,
IPO5, IPO7, KHSRP, KIF11, KIF20A, KIF22, KIF23, KIF2C, KIF4A, KIFC1, KPNB1, LIG1, LMNB1, LMNB2, LRPPRC, LRRC59, MAD2L1, MASTL, MCM10, MCM2, MCM3, MCM4, MCM5, MCM7, MELK,
MKI67, MRPL37, MTHFD1, MYBBP1A, MYBL2, NAA50, NCAPD2, NCAPD3, NCAPG, NCAPG2, NCAPH, NDC1, NEMP1, NOLC1, NONO, NOP14, NPM1, NSUN2, NUP153, NUP188, NUP205, ORC1, PA2G4, PAICS, PARP1,
PCNA, PDCD11, PES1, PFAS, PKMYT1, PLK1, PLK4, POLA1, POLD1, POLE, PPIA, PPM1G, PRC1, PRKDC, PRMT1, PRPF8, PTBP1, RACGAP1, RAD54L, RAN, RCC1, RCC2, RFC3, RFWD3, RRM1,
RRM2, RRP1B, RUMY4, SAE1, SERBP1, SF3B3, SHCBP1, SHMT2, SKA3, SMC1A, SMC4, SMPD4, SNRPB, SPAG5, SRPK1, SRSF1, SSRP1, STIP1, SUPT16H, SYNCRIP, TACC3, TARS1, TCF19, TCOF1, TFDP1,
TICRR, TIMELESS, TK1, TMPO, TOP2A, TOPBP1, TPX2, TRAP1, TRIM28, TRIP13, TSR1, TYMS, U2AF2, UHRF1, UNG, VARS1, WDHD1, WDR5, XPO1, XPO5, XPOT, XRCC5, XRCC6, YBX1, ZWINT
